# glycoprotein catabolic process

Organism: Arabidopsis thaliana
Source: Gene Ontology annotations
Aspect: biological process
Evidence codes: IBA biological aspect of ancestor; TAS traceable author statement

The chemical reactions and pathways resulting in the breakdown of a glycoprotein, a protein that contains covalently bound glycose (i.e. monosaccharide) residues; the glycose occurs most commonly as oligosaccharide or fairly small polysaccharide but occasionally as monosaccharide.

Genes annotated directly (2):
- PNG1 (peptide-N-glycanase 1): involved in, IBA
- FUC1 (alpha-L-fucosidase 1): acts upstream of or within, TAS PMID:16516937

Further genes annotated to more specific terms (1):
AT5G43710

Identifier: GO:0006516
Synonyms: glycoprotein breakdown; glycoprotein catabolism; glycoprotein degradation
Parent terms: is a glycoprotein metabolic process; is a protein catabolic process; is a carbohydrate derivative catabolic process
Child terms with annotated genes: ubiquitin-dependent glycoprotein ERAD pathway (1)
